Disease: hemochromatosis type 1
Species: Mus musculus
Database: Alliance of Genome Resources disease annotations
Description: A hemochromatosis that has material basis in homozygous or compound heterozygous mutation in the HFE gene on chromosome 6p22.
Identifier: DOID:0111029
Synonyms: hereditary hemochromatosis type 1; HFE1; HFE-RELATED CONDITION; symptomatic form of classic hemochromatosis; symptomatic form of hemochromatosis type 1; symptomatic form of HFE-related hereditary hemochromatosis
Parent terms: is a hemochromatosis
Evidence codes: IEA electronic annotation; TAS traceable author statement

Associated genes (2):
- Bmp2 (bone morphogenetic protein 2): implicated via orthology, IEA based on BMP2 (Hsa)
- Hfe (homeostatic iron regulator): implicated, TAS (Hfe<tm1.1Gfn>) PMID:16491649; TAS (Hfe<tm2Nca>) PMID:10791995; TAS (Hfe<tm2Nca>) PMID:10381492; 9 more | implicated via orthology, IEA based on HFE (Hsa)

Shown not to apply (1):
- Hfe : not implicated, TAS (Hfe<tm1Wsr>) PMID:17264297
